Gene list: ALOX12B
Species: Homo sapiens
Database: Enrichr library BioPlex 2017
Set type: proteins that physically interact with the named protein or belong to its complex
Resource: http://bioplex.hms.harvard.edu/

Genes (15):
- CCDC51 (coiled-coil domain containing 51)
- DPPA4 (developmental pluripotency associated 4)
- NPPA (natriuretic peptide A)
- CCDC27 (coiled-coil domain containing 27)
- TBC1D22B (TBC1 domain family member 22B)
- KIR3DS1 (killer cell immunoglobulin like receptor, three Ig domains and short cytoplasmic tail 1)
- ZIC1 (Zic family zinc finger 1)
- GPANK1 (G-patch domain and ankyrin repeats 1)
- GMCL1 (germ cell-less 1, spermatogenesis associated)
- ZSCAN12 (zinc finger and SCAN domain containing 12)
- FTH1 (ferritin heavy chain 1)
- DNAAF19 (dynein axonemal assembly factor 19)
- TOX4 (TOX high mobility group box family member 4)
- AIRE (autoimmune regulator)
- DPAGT1 (dolichyl-phosphate N-acetylglucosaminephosphotransferase 1)
